Phenotype: corneal limbitis
Species: Mus musculus
Database: Mouse Genome Informatics, Mammalian Phenotype annotations of single-gene genotypes
Description: inflammation of the corneal limbus
Identifier: MP:0013478
Synonyms: cornea limbus inflammation; corneo-scleral junction inflammation; corneoscleral junction inflammation
Parent terms: is a eye inflammation

Genes whose perturbation gives this phenotype (2):
- Nfkbiz (nuclear factor of kappa light polypeptide gene enhancer in B cells inhibitor, zeta): Nfkbiz<tm1Aki>/Nfkbiz<tm1Aki> PMID:15671285
- Eda (ectodysplasin-A): Eda<Ta-6J>/Y PMID:15972955
